inorganic ion homeostasis
Bos taurus, Gene Ontology annotations

Any process involved in the maintenance of an internal steady state of inorganic ions within an organism or cell.

Identifier: GO:0098771
Parent terms: is a chemical homeostasis
Child terms with annotated genes: intracellular iron ion homeostasis (63); intracellular zinc ion homeostasis (25); magnesium ion homeostasis (7); phosphate ion homeostasis (12); chloride ion homeostasis (6); copper ion homeostasis (4); manganese ion homeostasis (7); calcium ion homeostasis (127); potassium ion homeostasis (15); sodium ion homeostasis (20); multicellular organismal-level iron ion homeostasis (7); ammonium homeostasis (5)
Aspect: biological process
Evidence codes: IBA biological aspect of ancestor; IEA electronic annotation

Genes annotated directly (4):
- UNC93A (unc-93 homolog A): involved in, IBA
- HAMP (hepcidin antimicrobial peptide): involved in, IEA
- FBXL5 (F-box and leucine rich repeat protein 5): involved in, IEA
- FXN (frataxin): involved in, IEA

Further genes annotated to more specific terms (260):
A0A3Q1MM35, A0A3Q1NGZ9, A0AAA9S9T4, A0AAA9T4U7, A0AAA9T9A8, A0AAA9TJD5, A0AAA9TZS7, A0ABI0NRW7, ABCB7, ABCC6, ACO1, AFG3L2, ANKH, ANXA6, ASPH, ATP12A, ATP13A1, ATP13A2, ATP13A4, ATP13A5, ATP1A1, ATP1A2, ATP1A3, ATP1B1, ATP1B2,
ATP1B3, ATP2A1, ATP2A3, ATP2B1, ATP2B2, ATP2B4, ATP2C1, ATP4A, ATP4B, ATP6AP1, ATP6V0A2, ATP6V0D1, ATP6V1A, ATP6V1G1, ATP7A, BAK1, BMP6, BOLA2B, CA12, CACNA1A, CALB1, CALB2, CALHM5, CASR, CAV1,
CAV2, CAV3, CCDC47, CCL3, CCL5, CCL8, CD40, CDH23, CDH5, CHP1, CHRNA7, CISD1, CKB, CLCC1, CNNM1, CNNM2, CNNM3, CNNM4, CNR1, COMMD1, COX19, CYB561, CYB561A3, CYBRD1, CYP27B1,
DHRS7C, DMTN, DRD3, DRD4, EDN1, EDN2, EDNRA, EDNRB, EGLN1, ENPP3, F1MUL1, FAM20A, FATE1, FGF23, FKBP1B, FRRS1, FTH1, FTL, FTMT, G3MWZ8, G3MXN1, G3N313, GCM2, GDF2, GLRX3,
GLUL, HCRTR1, HCRTR2, HEPH, HEPHL1, HJV, HMOX1, HPX, HTR2A, HTR2B, IREB2, ITPR1, ITPR3, JPH2, KCNH1, KCNH2, KCNJ13, KCNK16, KCNMA1, KCNQ1, KCTD17, LETM1, LOC101905830, LOC101907769, LOC104970886,
LOC107132075, LOC112441543, LOC112445020, LOC407218, LOC533308, LOC613358, LOC783993, MAIP1, MCOLN1, MCU, MCUB, MCUR1, MECR, MICU1, MICU3, MT1A, MT2A, MT3, MTNR1A, MYC, NCOA4, NPPC, NPTN, NUBP1, OSBPL2,
OTC, P55942, P55943, PACS2, PDZD8, PICALM, PKHD1, PLN, PML, PRKACA, PSEN1, PSEN2, PTH, PTH1R, RGN, RHAG, RHBG, RHCG, RMDN3, RYR1, RYR2, RYR3, SCARA5, SCN7A, SCNN1A,
SCNN1B, SCNN1G, SCO2, SELENOK, SELENON, SLC10A7, SLC11A1, SLC11A2, SLC12A5, SLC17A6, SLC17A7, SLC1A1, SLC24A1, SLC24A2, SLC24A3, SLC24A4, SLC24A5, SLC30A1, SLC30A10, SLC30A5, SLC30A7, SLC30A8, SLC30A9, SLC34A2, SLC34A3,
SLC35G1, SLC39A13, SLC39A14, SLC39A4, SLC39A7, SLC39A8, SLC40A1, SLC41A1, SLC8A1, SLC8A2, SLC8A3, SLC9A1, SLC9A3, SLC9B2, SMAD1, SMAD5, SMDT1, SOD1, SPPL2C, STC1, STC2, STIM1, STIM2, STOML2, SV2B,
SYNPO, TF, TFR2, TFRC, TGM2, TMC8, TMCO1, TMEM163, TMEM165, TMEM174, TMEM178A, TMPRSS6, TNFRSF11A, TPCN2, TRPA1, TRPC1, TRPC2, TRPC3, TRPC4, TRPC6, TRPC7, TRPM7, TRPV5, TSPOAP1, TUNAR,
VAPB, VMA22, VPS54, WFS1, WNK1, WNK4, WNT5A, XPR1, ZNG1, ZNHIT1
